Relations of Homo sapiens TES in curated interaction databases, through Pathway Commons

TES interacts with ACAA2 (BioGRID) [PMID 28378594]; ACP1 (BioGRID) [PMID 28378594]; ACSL3 (BioGRID) [PMID 28378594]; ACTA1 (BioGRID) [PMID 12695497]; ACTA2 (BioGRID) [PMID 28378594]; ACTB (IntAct/BioGRID) [PMID 26496610, 28378594]; ACTBL2 (BioGRID) [PMID 28378594]; ACTL7A (BIND/IntAct/BioGRID/HPRD) [PMID 12571287, 12695497, 21278383]; ACTN1 (BioGRID/HPRD) [PMID 12695497, 28378594]; ACTN4 (BioGRID) [PMID 28378594]; AFAP1 (BioGRID) [PMID 28378594]; AHCYL1 (BioGRID) [PMID 22939629]; AHSA1 (BioGRID) [PMID 28378594]; AIF1L (BioGRID) [PMID 28378594]; AIFM1 (BioGRID) [PMID 28378594]; AKAP8 (BioGRID) [PMID 28378594]; ALDH18A1 (BioGRID) [PMID 28378594]; ALKBH4 (IntAct/BioGRID) [PMID 23145062]; ANLN (IntAct/BioGRID) [PMID 26496610]; ANP32E (BioGRID) [PMID 28378594]; ANXA3 (BioGRID) [PMID 28378594]; AP2M1 (BioGRID) [PMID 28378594]; APEX1 (BioGRID) [PMID 28986522]; APP (BioGRID) [PMID 28378594]; ARAF (BioGRID) [PMID 29777862].
TES interacts with ARAP1 (BioGRID) [PMID 21275903]; ARCN1 (BioGRID) [PMID 28378594]; ARHGAP1 (BioGRID) [PMID 28378594]; ARMC6 (BioGRID) [PMID 28378594]; ARPC3 (BioGRID) [PMID 28378594]; ASNS (BioGRID) [PMID 28378594]; ATF2 (BIND) [PMID 15546613]; ATG4B (BioGRID) [PMID 28378594]; ATP5F1B (BioGRID) [PMID 28378594]; ATP5F1E (BioGRID) [PMID 28378594]; ATP6AP2 (IntAct/BioGRID) [PMID 26496610]; ATP6V1H (BioGRID) [PMID 28378594]; ATXN2L (BIND) [PMID 15656790]; AVL9 (BioGRID) [PMID 28378594]; BAG6 (BioGRID) [PMID 28378594]; BICD1 (BioGRID) [PMID 28718761]; BICD2 (BioGRID) [PMID 28718761]; BRD1 (BioGRID) [PMID 31753913]; BRD4 (BioGRID) [PMID 35987950]; CAD (BioGRID) [PMID 28378594]; CALD1 (BioGRID) [PMID 28378594]; CALU (BioGRID) [PMID 28378594]; CANX (IntAct/BioGRID) [PMID 29568061]; CAPZB (BioGRID) [PMID 28378594]; CCDC50 (BioGRID) [PMID 28378594].
TES interacts with CCDC6 (BioGRID) [PMID 35384245]; CCNF (BioGRID) [PMID 36114006]; CCT7 (BioGRID) [PMID 28378594]; CDC73 (BioGRID) [PMID 28378594]; CDH1 (BioGRID) [PMID 25468996]; CDK1 (BioGRID) [PMID 28378594]; CDK2 (IntAct/BioGRID) [PMID 26496610]; CFL1 (BioGRID) [PMID 28378594]; CFTR (IntAct/BioGRID) [PMID 26618866, 29924966, 36012204]; CLTA (BioGRID) [PMID 28378594, 34079125]; CLTB (BioGRID) [PMID 28378594]; CLTC (BioGRID) [PMID 28378594]; CNN2 (BioGRID) [PMID 28378594]; CNN3 (BioGRID) [PMID 28378594]; COPA (BioGRID) [PMID 28378594]; COPB1 (BioGRID) [PMID 28378594]; COPG1 (BioGRID) [PMID 28378594]; COPG2 (BioGRID) [PMID 28378594]; CORO1B (BioGRID) [PMID 28378594]; CORO1C (BioGRID) [PMID 28378594]; CPS1 (BioGRID) [PMID 28378594]; CRTAP (BioGRID) [PMID 28378594]; CSRP1 (BioGRID) [PMID 28378594]; CSRP2 (BioGRID) [PMID 28378594]; CST1 (BioGRID) [PMID 36369321].
TES interacts with CTNNA1 (BioGRID) [PMID 28378594, 33961781, 34079125]; CTNNA2 (BioGRID) [PMID 28378594]; CTNNB1 (BioGRID) [PMID 28378594]; CTTN (BioGRID) [PMID 28378594]; CUL3 (BioGRID) [PMID 35563538]; CUL4A (BioGRID) [PMID 28378594]; CUL4B (BioGRID) [PMID 28378594]; CYCS (BioGRID) [PMID 28378594]; DBN1 (BioGRID) [PMID 28378594]; DBNL (BioGRID) [PMID 28378594]; DCTN1 (BioGRID) [PMID 28378594]; DDX21 (BioGRID) [PMID 28378594]; DDX60 (BioGRID) [PMID 28378594]; DIAPH1 (BioGRID) [PMID 28378594]; DIS3 (BioGRID) [PMID 28378594]; DNAJA1 (BioGRID) [PMID 28378594]; DNM1L (BioGRID) [PMID 26344197]; DNM2 (BioGRID) [PMID 28378594]; DPM1 (BioGRID) [PMID 28378594]; DYNC1H1 (BioGRID) [PMID 28378594]; DYRK1A (BioGRID) [PMID 30979931]; E2F1 (BIND) [PMID 11799067]; E2F4 (BIND) [PMID 11799067, 15525513, 15782160]; EBNA1BP2 (BioGRID) [PMID 28378594]; EGFR (IntAct/BioGRID) [PMID 35384245].
TES interacts with EIF2B4 (BioGRID) [PMID 28378594]; EIF3I (BioGRID) [PMID 28378594]; ELAVL1 (BioGRID) [PMID 19322201]; ENAH (BIND/IntAct/BioGRID) [PMID 12571287, 12695497, 21278383, 28378594]; ENSA (BioGRID) [PMID 35831314]; EP300 (BioGRID) [PMID 33742100]; EPHA2 (BioGRID) [PMID 28378594]; EPRS1 (BioGRID) [PMID 22863883]; ERGIC2 (BioGRID) [PMID 28378594]; ERH (BioGRID) [PMID 28378594]; EVL (BIND/BioGRID) [PMID 15656790]; FAM24B (BioGRID) [PMID 33961781]; FBXW7 (BioGRID) [PMID 33658012]; FCGR2A (IntAct/BioGRID) [PMID 28514442, 33961781]; FGB (IntAct/BioGRID) [PMID 28514442, 33961781]; FGF2 (BioGRID) [PMID 28378594]; FHL2 (BioGRID) [PMID 28378594]; FHL3 (BioGRID) [PMID 28378594]; FLI1 (BIND) [PMID 15735734]; FLNA (IntAct/BioGRID) [PMID 26496610, 28378594]; FLNB (BioGRID) [PMID 28378594]; FLNC (BioGRID) [PMID 28378594]; FSCN1 (BioGRID) [PMID 28378594]; FSD1 (IntAct/BioGRID) [PMID 28514442]; GCDH (BioGRID) [PMID 28378594].
TES interacts with GCM1 (BIND) [PMID 15864327]; GCN1 (BioGRID) [PMID 28378594]; GORASP1 (IntAct/BioGRID) [PMID 28514442, 33961781, 34079125]; GPAT4 (BioGRID) [PMID 28378594]; GPI (BioGRID) [PMID 28378594]; GRIP1 (BIND) [PMID 12571287]; GRIPAP1 (HPRD) [PMID 12571287]; H1-2 (BioGRID) [PMID 28378594]; H1-4 (BioGRID) [PMID 28378594]; H2AC4 (BioGRID) [PMID 28378594]; H2AC8 (BioGRID) [PMID 28378594]; H2BC12 (BioGRID) [PMID 28378594]; HADHA (BioGRID) [PMID 28378594]; HAX1 (BioGRID) [PMID 28378594]; HGH1 (BioGRID) [PMID 28378594]; HIBADH (BioGRID) [PMID 35831314]; HK1 (BioGRID) [PMID 28378594]; HK2 (BioGRID) [PMID 28378594]; HNRNPUL1 (BioGRID) [PMID 22863883]; HSP90AB1 (BioGRID) [PMID 28378594]; HSPB1 (BioGRID) [PMID 26344197, 28378594]; HUWE1 (BioGRID) [PMID 28378594]; ICAM1 (BioGRID) [PMID 28378594]; IFIT1 (BioGRID) [PMID 28378594]; IFIT2 (BioGRID) [PMID 28378594].
TES interacts with IGBP1 (BioGRID) [PMID 22939629]; IGF1R (IntAct/BioGRID) [PMID 35384245]; IKBKG (BioGRID) [PMID 28378594]; IMPDH2 (BioGRID) [PMID 34079125]; IPO4 (BioGRID) [PMID 28378594]; IPO7 (BioGRID) [PMID 28378594]; IQGAP1 (IntAct/BioGRID) [PMID 26496610, 28378594]; IRF2BP2 (BioGRID) [PMID 28378594]; ITPA (BioGRID) [PMID 26344197]; ITPRIP (BioGRID) [PMID 28378594]; JPT2 (BioGRID) [PMID 28378594]; JUN (BIND/IntAct) [PMID 15546613, 25609649]; KIF27 (BioGRID) [PMID 28378594]; KMT2A (BIND) [PMID 15960974]; KPTN (IntAct/BioGRID) [PMID 26186194, 28514442, 33961781]; KRT17 (BioGRID) [PMID 28378594]; KRT18 (BioGRID) [PMID 28378594]; KRT7 (BioGRID) [PMID 28378594]; KRT8 (BioGRID) [PMID 28378594]; KYAT3 (BioGRID) [PMID 28378594]; LAP3 (BioGRID) [PMID 28378594]; LASP1 (BioGRID) [PMID 28378594]; LIMA1 (IntAct/BioGRID) [PMID 26496610, 28378594]; LIMD2 (BioGRID) [PMID 28378594]; LMO7 (BioGRID) [PMID 28378594].
TES interacts with LPCAT1 (BioGRID) [PMID 28378594]; LPP (BioGRID) [PMID 28378594]; LRRK2 (IntAct) [PMID 31046837]; MACF1 (BioGRID) [PMID 28378594]; MAGED2 (BioGRID) [PMID 28378594]; MAP2K3 (BioGRID) [PMID 28378594]; MAPKAPK2 (BioGRID) [PMID 35831314]; MB21D2 (BioGRID) [PMID 35831314]; MISP (BioGRID) [PMID 28378594]; MOV10 (BioGRID) [PMID 22658674]; MSH2 (BioGRID) [PMID 28378594]; MYL12B (BioGRID) [PMID 28378594]; MYL6 (BioGRID) [PMID 28378594]; MYL9 (BioGRID) [PMID 28378594]; MYLK2 (IntAct/BioGRID) [PMID 32707033]; MYO10 (BioGRID) [PMID 28378594]; MYO18A (IntAct/BioGRID) [PMID 26496610]; MYO1C (BioGRID) [PMID 28378594]; MYOF (BioGRID) [PMID 28378594]; NAA40 (BioGRID) [PMID 33916271]; NAGK (BioGRID) [PMID 22863883]; NAMPT (BioGRID) [PMID 28378594]; NAP1L4 (BioGRID) [PMID 28378594]; NECAP2 (IntAct/BioGRID) [PMID 26186194, 28514442, 33961781]; NEXN (BioGRID) [PMID 28378594].
TES interacts with NFYA (IntAct/BioGRID) [PMID 28514442, 33961781]; NLN (BioGRID) [PMID 35831314]; NOLC1 (BioGRID) [PMID 28378594]; NR3C1 (BioGRID) [PMID 28378594]; NUP93 (BioGRID) [PMID 28378594]; NXF1 (BioGRID) [PMID 22658674]; OGA (BioGRID) [PMID 28378594]; OSGEP (BioGRID) [PMID 22863883]; OTULIN (BioGRID) [PMID 28378594]; PAF1 (BioGRID) [PMID 28378594]; PALLD (BioGRID) [PMID 28378594]; PALM2AKAP2 (BioGRID) [PMID 28378594]; PC (BioGRID) [PMID 28378594]; PCK2 (BioGRID) [PMID 28378594]; PCM1 (BioGRID) [PMID 35384245]; PDCD6IP (BioGRID) [PMID 28378594]; PDHA1 (BioGRID) [PMID 28378594]; PDLIM5 (BioGRID) [PMID 28378594]; PDLIM7 (BioGRID) [PMID 28378594]; PGAM1 (BioGRID) [PMID 35831314]; PLAA (BioGRID) [PMID 28378594]; PLEC (BioGRID) [PMID 28378594]; PLEKHA4 (BioGRID) [PMID 31091453]; PML (BioGRID) [PMID 28378594]; POLR2A (BIND) [PMID 15899964].
TES interacts with POTEF (BioGRID) [PMID 28378594]; PPP1CA (BioGRID) [PMID 28378594]; PPP1CB (IntAct/BioGRID) [PMID 26496610]; PPP1R18 (BioGRID) [PMID 28378594]; PPP6R3 (BioGRID) [PMID 28378594]; PRKCA (BioGRID) [PMID 28378594]; PRKDC (BioGRID) [PMID 28378594]; PRKN (BioGRID) [PMID 35256949, 35509820]; PRSS21 (HPRD) [PMID 15656790]; PSMD3 (BioGRID) [PMID 28378594]; RAB2A (BioGRID) [PMID 26344197]; RAB3GAP1 (BioGRID) [PMID 28378594]; RAB3GAP2 (BioGRID) [PMID 28378594]; RAB8B (BioGRID) [PMID 12639940]; RANBP2 (BioGRID) [PMID 28378594]; RBL2 (BIND) [PMID 15525513]; RCN1 (BioGRID) [PMID 28378594]; RDH12 (IntAct/BioGRID) [PMID 28514442, 33961781]; RDX (BioGRID) [PMID 34079125]; RET (IntAct/BioGRID) [PMID 35384245]; RFC4 (BioGRID) [PMID 28378594]; RIN1 (BioGRID) [PMID 28378594]; RMC1 (IntAct/BioGRID) [PMID 33144569]; RNF113A (BioGRID) [PMID 28378594]; RNF135 (IntAct/BioGRID) [PMID 28514442, 33961781].
TES interacts with RNF43 (BioGRID) [PMID 34702444]; ROR2 (IntAct/BioGRID) [PMID 35384245]; RPRD1B (BioGRID) [PMID 22863883]; RPS21 (BioGRID) [PMID 28378594]; SACM1L (BioGRID) [PMID 28378594]; SCD (BioGRID) [PMID 28378594]; SCLT1 (IntAct/BioGRID) [PMID 26638075]; SCYL1 (BioGRID) [PMID 28378594]; SDF4 (BioGRID) [PMID 28378594]; SEC16A (BioGRID) [PMID 28378594]; SERPINB1 (BioGRID) [PMID 26344197]; SF1 (BioGRID) [PMID 28378594]; SH3BGRL (BioGRID) [PMID 28378594]; SH3BGRL3 (BioGRID) [PMID 28378594]; SH3BP4 (BioGRID) [PMID 28378594]; SIAH2 (BioGRID) [PMID 30063986]; SIM2 (BIND) [PMID 11782478]; SKIC2 (BioGRID) [PMID 28378594]; SKIC3 (BioGRID) [PMID 28378594]; SLC1A5 (BioGRID) [PMID 28378594]; SLC3A2 (BioGRID) [PMID 28378594]; SLC7A5 (BioGRID) [PMID 28378594]; SLX9 (BioGRID) [PMID 28378594]; SNN (IntAct/BioGRID) [PMID 28514442, 33961781]; SNX9 (BioGRID) [PMID 28378594].
TES interacts with SOCS3 (BioGRID) [PMID 21988832]; SOCS6 (BioGRID) [PMID 28883622]; SOWAHC (BioGRID) [PMID 28378594]; SPNS1 (BioGRID) [PMID 28378594]; SPOCK2 (HPRD) [PMID 12810672]; SPRED1 (IntAct) [PMID 32814053]; SPRY2 (IntAct/BioGRID) [PMID 28514442]; SPTAN1 (BIND/BioGRID/HPRD) [PMID 15656790, 28378594]; SPTBN1 (BioGRID) [PMID 28378594]; SQSTM1 (BioGRID) [PMID 28378594, 34079125]; SRP54 (BioGRID) [PMID 28378594]; SRP68 (BioGRID) [PMID 28378594]; SRPRB (BioGRID) [PMID 28378594]; STAT1 (BioGRID) [PMID 28378594]; STAT3 (BioGRID) [PMID 28378594]; SUCLA2 (BioGRID) [PMID 28378594]; SUZ12 (BIND) [PMID 15225548]; SVIL (BioGRID) [PMID 28378594]; TAF1 (BIND) [PMID 15899964]; TAGLN2 (BioGRID) [PMID 28378594]; TBC1D17 (BioGRID) [PMID 28378594]; TCP11L1 (BioGRID) [PMID 28378594]; TFRC (BioGRID) [PMID 28378594]; TGFB1I1 (BioGRID) [PMID 28378594]; THADA (BioGRID) [PMID 22939629].
TES interacts with THRAP3 (BioGRID) [PMID 28378594]; TIMM44 (BioGRID) [PMID 28378594]; TKT (BioGRID) [PMID 28378594]; TLN1 (BIND/BioGRID) [PMID 12571287, 28378594]; TNFAIP8L2 (IntAct/BioGRID) [PMID 26186194, 28514442, 33961781]; TNKS1BP1 (BioGRID) [PMID 28378594]; TOR1AIP2 (BioGRID) [PMID 28378594]; TP53 (BioGRID) [PMID 32807901]; TPM1 (BioGRID) [PMID 28378594]; TRAFD1 (BioGRID) [PMID 28378594]; TRAP1 (BioGRID) [PMID 28378594]; TRIM28 (BioGRID) [PMID 28378594, 29955894]; TRIM65 (BioGRID) [PMID 28378594]; TRIP13 (BioGRID) [PMID 28378594]; TUBA1B (BioGRID) [PMID 28378594]; TUBA1C (BioGRID) [PMID 28378594]; TUBA4A (BioGRID) [PMID 28378594]; TUBAL3 (BioGRID) [PMID 28378594]; TUBB (BioGRID) [PMID 28378594]; TUBB2A (BioGRID) [PMID 28378594]; TUBB3 (BioGRID) [PMID 28378594]; TUBB4A (BioGRID) [PMID 28378594]; TUBB4B (BioGRID) [PMID 28378594]; TUBB6 (BioGRID) [PMID 28378594]; TUFM (BioGRID) [PMID 28378594].
TES interacts with UBE2A (BioGRID) [PMID 28031328]; UBR4 (BioGRID) [PMID 28378594]; UNC45A (BioGRID) [PMID 28378594]; USP9X (BioGRID) [PMID 28378594]; UTRN (BioGRID) [PMID 28378594]; VASP (BIND/BioGRID/HPRD) [PMID 12571287, 12695497, 28378594]; VCP (BioGRID) [PMID 35562734]; VIM (BioGRID) [PMID 28378594, 34079125]; VPS25 (BioGRID) [PMID 22863883]; ZC3HAV1 (BioGRID) [PMID 28378594]; ZDHHC5 (IntAct) [PMID 31402609]; ZNRD2 (BioGRID) [PMID 22939629]; ZPR1 (BioGRID) [PMID 22939629]; ZSCAN32 (IntAct/BioGRID) [PMID 26186194, 28514442, 33961781]; ZYX (IntAct/BioGRID/HPRD) [PMID 12695497, 28378594, 28514442].